Transcription factor: Hoxc8 (homeobox C8)
Species: Mus musculus
Database: TransmiR v3, ChIP-seq

Level 1: binding at a predicted promoter (38):
- mmu-let-7a-1
- mmu-let-7f-1
- mmu-mir-101c
- mmu-mir-10a
- mmu-mir-10b
- mmu-mir-12179
- mmu-mir-12201
- mmu-mir-128-2
- mmu-mir-130c
- mmu-mir-1895
- mmu-mir-1897
- mmu-mir-1945
- mmu-mir-3103
- mmu-mir-33
- mmu-mir-340
- mmu-mir-378c
- mmu-mir-5098
- mmu-mir-5104b
- mmu-mir-615
- mmu-mir-6335
- mmu-mir-6358
- mmu-mir-6370
- mmu-mir-6405
- mmu-mir-6537
- mmu-mir-684-1
- mmu-mir-6906
- mmu-mir-6928
- mmu-mir-6935
- mmu-mir-6995
- mmu-mir-7005
- mmu-mir-709
- mmu-mir-7117
- mmu-mir-7224
- mmu-mir-7655
- mmu-mir-7670
- mmu-mir-8100
- mmu-mir-8120
- mmu-mir-9b-2

Level 2: binding at a promoter supported by high-throughput data (2):
- mmu-mir-219a-2
- mmu-mir-5124a
